GO term: mesenchymal to epithelial transition involved in metanephros morphogenesis
Species: Xenopus laevis
Database: Gene Ontology annotations
Description: A transition where a mesenchymal cell establishes apical/basolateral polarity,forms intercellular adhesive junctions, synthesizes basement membrane components and becomes an epithelial cell that will contribute to the shaping of the metanephros.
Identifier: GO:0003337
Parent terms: is a epithelial cell differentiation involved in kidney development; is a mesenchymal to epithelial transition; part of metanephric renal vesicle morphogenesis
Aspect: biological process
Evidence codes: IEA electronic annotation

Genes annotated directly (3):
- sall1.L (spalt-like transcription factor 1 L homeolog): acts upstream of or within, IEA
- sall1.S (spalt-like transcription factor 1 S homeolog): acts upstream of or within, IEA
- sall4.L (spalt-like transcription factor 4 L homeolog): acts upstream of or within, IEA
